GO term: MRF binding
Species: Xenopus laevis
Database: Gene Ontology annotations
Description: Binding to Myogenic Regulatory Factor (MRF), a member of the basic Helix-Loop-Helix (bHLH) superfamily of transcription factors.
Identifier: GO:0043426
Parent terms: is a bHLH transcription factor binding
Aspect: molecular function
Evidence codes: IEA electronic annotation

Genes annotated directly (1):
- kdm1a.L (lysine (K)-specific demethylase 1A L homeolog): enables, IEA
